Transcription factor: ZNF579 (zinc finger protein 579)
Species: Homo sapiens
Database: ChEA3 tissue library, breast
Content: genes co-expressed with the factor in samples of this tissue

Co-expressed genes (300):
CTU1, THAP3, MIER2, URAHP, ZFPM1, PELP1, CATSPERH, ZNF865, FUZ, CBARP, ZBTB7A, NPRL3, SF3A2, AP4M1, C1orf35, FZR1, EPN1, FBRSL1, TAF10, CDK11B, MCRIP1, SSBP4, RPL28, PEX10, ABHD17A,
RTF1, SPOUT1, AP3D1, DUS1L, DYNC2I1, P2RY11, CHRNE, SNX21, MBD3, LENG1, SCAF1, DND1, AGAP3, TTF1, CORT, FIZ1, METAP2, MED16, TRIOBP, DLEC1, SRM, RP11-324H7.1, DOC2A, DALRD3, RAB11B,
PTGDR2, IRF2BPL, CEP164, MMP24, CSNK1G2, ZNF205, DGAT1, ZNF787, PIN4, LENG9, MAP2K7, AK1, UQCC3, ESS2, HPS1, TRMT2A, RP4-583P15.15, UBALD1, FAAP100, MT-ATP6, ATAD3B, C8orf82, MED25, PLD4, ZNF653,
MIB2, ZNF837, POLR3GL, STK11, ALKBH7, ZNF358, HMGB1P3, ATP6V1E2, GALT, AHDC1, BICRA, NUDT22, KIAA2013, ORAI1, SPPL2B, WBP4, PIAS4, PABPN1, PPP2R1A, LSMEM2, PPP1R12C, TMEM223, SFSWAP, TMEM161A, MAFF,
THOP1, MIIP, HTRA2, RFX1, NICOL1, TBL3, KNOP1, HSF1, ZNF282, GEMIN7, MAP1S, LCMT2, NUP62, AC027612.6, PNKP, CNNM2, ZNF524, ZNF580, HGS, GADD45GIP1, XRCC1, SOX4, ACAP3, ZNF777, RABL6,
RNPEPL1, PTOV1, TIGD5, INAFM1, SLC75A1, PDCD7, DMWD, RP11-810D13.1, CEP131, USP42, CCDC106, RAB13, LIME1, RFNG, BRD4, CPTP, CWC15, ANAPC11, CLCN7, RP11-290O12.1, MXD3, SURF6, ATG4B, FAAP20, GPANK1,
BTBD2, NDUFA3, TLE5, C1orf159, SAFB2, PCYT2, CCDC107, SIX5, CAPN10, SOX12, VARS2, ZNF628, UQCC2, FRG1BP, TCEAL9, EIF5B, OGFR, HES4, CTXN1, SNAPC4, TXNL4A, MPHOSPH8, RPLP1, PPP1R37, SLC2A4RG,
NSMF, STK25, CIRSR, PAK4, LRRC69, VDAC1P8, GNAI2, ANKRD20A1, ANKRD11, ING2, FASTK, PHKG1, RP11-354K4.1, BEX5, DHX34, SMARCA4, NEUROD1, ALDH16A1, LRCH4, TMEM86B, DVL1, KCTD13, EHMT2, JMJD8, GNA11,
ARFGAP1, RPS26, MAMDC4, INPP5E, FBXW5, RTL8C, BAIAP3, ATAD3C, SAMD1, YIPF2, ANKRD9, TECPR1, UQCC5, TP53I13, ZNF316, TBC1D3I, NOC4L, ZFTRAF1, TAF1C, ZSWIM9, RP11-631M6.2, RP11-484L7.1, TRABD, MARK4, ANO8,
CLASRP, PGP, ECE2, ZNF444, CAPN15, ZNF598, DMPK, LRP3, GRAMD1A, TSSC4, INF2, ATG4D, RP11-560B16.5, MSH5-SAPCD1, ZNF276, LZTS2, SRA1, TESK1, TMEM259, POLRMT, ZC3H3, POLD4, FDX2, RHOT2, HEXD,
FAM193B, MRGBP, CTBP1, MESP1, NFIC, ZNF502, NUMBL, CLDN22, PIGQ, ZNF324, ZDHHC8, WIZ, MVB12A, GPSM1, FKBP8, TRMT61A, PPIG, ZNF213, EME1, TTC1, CWF19L2, ATP13A1, SNRNP27, DPP7, APC2,
ZBTB46, BCKDK, VPS51, ZNRD2, JMJD4, PPT2-EGFL8, MEX3D, LARP6, RTEL1-TNFRSF6B, PAEP, LMF2, CHTF18, ZFP91-CNTF, RAD9A, HMGB1P21, LEMD2, GFER, HSPBP1, ENKD1, RAB24, RPL37A, CCDC34, HES1, AP2S1, RPSAP52
